antigen transcytosis by M cells in mucosal-associated lymphoid tissue (GO:0002412)
Homo sapiens, miEAA, GO Annotations indirect mature

microRNAs (52):
- hsa-miR-130b-3p
- hsa-miR-130a-3p
- hsa-miR-744-3p
- hsa-miR-623
- hsa-miR-504-3p
- hsa-miR-454-3p
- hsa-miR-1304-3p
- hsa-miR-544b
- hsa-miR-4797-5p
- hsa-miR-4295
- hsa-miR-6796-3p
- hsa-miR-4324
- hsa-miR-183-5p
- hsa-miR-6890-3p
- hsa-miR-1200
- hsa-miR-6501-5p
- hsa-miR-204-5p
- hsa-miR-627-3p
- hsa-miR-6805-3p
- hsa-miR-216a-5p
- hsa-miR-3680-5p
- hsa-miR-301b-3p
- hsa-miR-4423-5p
- hsa-miR-3685
- hsa-miR-3666
- hsa-miR-431-5p
- hsa-miR-301a-3p
- hsa-miR-5007-5p
- hsa-miR-4524a-3p
- hsa-miR-3652
- hsa-miR-367-5p
- hsa-miR-378a-5p
- hsa-miR-6750-3p
- hsa-miR-4772-3p
- hsa-miR-3074-5p
- hsa-miR-3194-3p
- hsa-miR-924
- hsa-miR-5006-3p
- hsa-miR-1236-3p
- hsa-miR-5197-5p
- hsa-miR-4755-5p
- hsa-miR-211-5p
- hsa-miR-4430
- hsa-miR-5691
- hsa-miR-384
- hsa-miR-3135b
- hsa-miR-7152-5p
- hsa-miR-6832-3p
- hsa-miR-1267
- hsa-miR-122-5p
- hsa-miR-106a-3p
- hsa-miR-4329
